Organism: Homo sapiens
Source: MSigDB 2026.2.Hs, KEGG legacy pathways

Members (181):
SMAP2, GRK2, RAB11FIP4, VPS36, IL2RG, ASAP3, IL2RA, HSPA1L, RAB31, GRK3, AP2M1, HLA-B, CBL, SMURF2, ARAP1, VPS37A, CXCR2, VPS28, SH3GLB1, HLA-G, GIT1, CHMP5, PIP5K1A, VPS4A, EPN3,
RET, PSD2, HRAS, RAB11FIP5, RAB5B, PARD6G, CLTB, FGFR3, ARFGAP2, ACAP2, AGAP1, CLTA, ASAP2, ARRB1, VPS37B, CDC42, AP2B1, TFRC, SH3KBP1, GRK4, AP2A2, RABEP1, CBLB, EHD3, SH3GL1,
HLA-A, PARD6A, VPS25, CBLC, RAB11FIP3, RAB5C, HSPA6, RAB5A, RUFY1, MVB12B, HLA-F, PSD, EHD1, ADRB2, NEDD4L, VPS45, EPN2, PIKFYVE, EEA1, DAB2, LDLRAP1, DNM3, EGFR, PARD6B, SH3GL3,
GIT2, FGFR2, DNM1, DNM1L, TSG101, CHMP2A, RAB11B, FLT1, ACAP1, WWP1, ITCH, EPN1, IGF1R, CXCR4, ARAP3, RNF41, GRK5, GRK6, F2R, IL2RB, KDR, ARFGAP1, USP8, MET, AGAP2,
NTRK1, SMURF1, CXCR1, DNM2, PSD3, GRK7, CHMP6, CHMP1B, ACAP3, CHMP2B, VPS37D, ARFGAP3, CLTCL1, CHMP4C, MDM2, GRK1, PIP5K1B, PLD2, PSD4, AP2S1, ARF6, RAB11A, ASAP1, CLTC, CCR5,
CHMP3, SRC, EPS15, SMAP1, PRKCI, ARRB2, CHMP4B, MVB12A, STAM, EHD2, ADRB1, SH3GLB2, PIP4K2B, HGS, PLD1, HLA-C, ARAP2, LDLR, PRKCZ, ERBB4, HLA-E, SH3GL2, NEDD4, SNF8, IQSEC1,
VTA1, FGFR4, RAB22A, HSPA2, EGF, VPS37C, ADRB3, RBSN, KIT, HSPA1B, IQSEC3, HSPA1A, STAMBP, CHMP4A, RAB11FIP1, STAM2, CSF1R, HSPA8, ERBB3, TRAF6, RAB4A, PDGFRA, VPS4B, DNAJC6, IQSEC2,
RAB11FIP2, PDCD6IP, PIP5K1C, EHD4, PARD3, AP2A1

Gene set: KEGG_ENDOCYTOSIS
Endocytosis. Endocytosis is a mechanism for cells to remove ligands, nutrients, and plasma membrane (PM) proteins, and lipids from the cell surface, bringing them into the cell interior. Transmembrane proteins entering through clathrin-dependent endocytosis (CDE) have sequences in their cytoplasmic domains that bind to the APs (adaptor-related protein complexes) and enable their rapid removal from the PM. In addition to APs and clathrin, there are numerous accessory proteins including dynamin. Depending on the various proteins that enter the endosome membrane, these cargoes are sorted to distinct destinations. Some cargoes, such as nutrient receptors, are recycled back to the PM. Ubiquitylated membrane proteins, such as activated growth-factor receptors, are sorted into intraluminal vesicles and eventually end up in the lysosome lumen via multivesicular endosomes (MVEs). There are distinct mechanisms of clathrin-independent endocytosis (CIE) depending upon the cargo and the cell type.
Exact source: hsa04144
